magnesium ion homeostasis
Drosophila melanogaster, Gene Ontology annotations

Any process involved in the maintenance of an internal steady state of magnesium ions within an organism or cell.

Identifier: GO:0010960
Parent terms: is a monoatomic cation homeostasis; is a inorganic ion homeostasis
Child terms with annotated genes: intracellular magnesium ion homeostasis (1)
Aspect: biological process
Evidence codes: IBA biological aspect of ancestor; IEA electronic annotation; IMP mutant phenotype

Genes annotated directly (2):
- uex (unextended): involved in, IEA; IBA
- Trpm (Transient receptor potential cation channel, subfamily M): involved in, IMP PMID:20463899

Further genes annotated to more specific terms (1):
- MME1 (Mitochondrial Magnesium Exporter 1)
